Phenotype: Infantile onset (part 1 of 5)
Species: Homo sapiens
Database: Human Phenotype Ontology gene annotations
Description: Onset of signs or symptoms of disease between 28 days to one year of life.
Identifier: HP:0003593
Synonyms: Onset in first year of life; Onset in infancy
Parent terms: is a Pediatric onset

Genes with this phenotype in their diseases (1469):
- AARS1: trichothiodystrophy 8, nonphotosensitive (OMIM:619691, 2/2); developmental and epileptic encephalopathy, 29 (OMIM:616339, 2/3)
- AARS2: combined oxidative phosphorylation defect type 8 (OMIM:614096, 1/2)
- AASS: hyperlysinemia (OMIM:238700, 2/2)
- ABCB11: progressive familial intrahepatic cholestasis type 3 (OMIM:602347, 2/2); progressive familial intrahepatic cholestasis type 2 (OMIM:601847)
- ABCB4: progressive familial intrahepatic cholestasis type 3 (OMIM:602347, 2/2)
- ABCB7: X-linked sideroblastic anemia with ataxia (OMIM:301310, 2/4)
- ABCC6: arterial calcification, generalized, of infancy, 2 (OMIM:614473, 2/2)
- ABCC9: intellectual disability and myopathy syndrome (OMIM:619719, 5/6)
- ABCD3: congenital bile acid synthesis defect 5 (OMIM:616278, 1/1)
- ABHD16A: spastic paraplegia 86, autosomal recessive (OMIM:619735, 3/4)
- ACADS: short chain acyl-CoA dehydrogenase deficiency (OMIM:201470, 4/10)
- ACADSB: 2-methylbutyryl-CoA dehydrogenase deficiency (OMIM:610006)
- ACADVL: very long chain acyl-CoA dehydrogenase deficiency (OMIM:201475, 1/3)
- ACER3: alkaline ceramidase 3 deficiency (OMIM:617762, 2/2)
- ACO2 (aconitase 2): infantile cerebellar-retinal degeneration (OMIM:614559, 8/8)
- ACOX1 (acyl-CoA oxidase 1): peroxisomal acyl-CoA oxidase deficiency (OMIM:264470)
- ACTA1: Scapulohumeroperoneal Myopathy (OMIM:616852)
- ACTB: ACTB-associated syndromic thrombocytopenia (OMIM:620475, 5/7); CONGENITAL SMOOTH MUSCLE HAMARTOMA, WITH OR WITHOUT HEMIHYPERTROPHY (OMIM:620470, 1/1)
- ACTL6B: intellectual developmental disorder with severe speech and ambulation defects (OMIM:618470, 10/10)
- ADA: severe combined immunodeficiency, autosomal recessive, T cell-negative, B cell-negative, NK cell-negative, due to adenosine deaminase deficiency (OMIM:102700, 1/1)
- ADA2: deficiency of adenosine deaminase 2 (OMIM:615688, 5/9); Sneddon syndrome (OMIM:182410, 1/1)
- ADAM22: developmental and epileptic encephalopathy, 61 (OMIM:617933, 1/1)
- ADAMTS2: Ehlers-Danlos syndrome, dermatosparaxis type (OMIM:225410, 1/4)
- ADAR: Aicardi-Goutieres syndrome 6 (OMIM:615010, 11/14); dyschromatosis symmetrica hereditaria (OMIM:127400)
- ADAT3 (adenosine deaminase tRNA specific 3): intellectual disability-strabismus syndrome (OMIM:615286)
- ADCY3: body mass index quantitative trait locus 19 (OMIM:617885)
- ADCY5: dyskinesia with orofacial involvement, autosomal dominant (OMIM:606703, 1/2); neurodevelopmental disorder with hyperkinetic movements and dyskinesia (OMIM:619651, 5/5)
- ADD3: cerebral palsy, spastic quadriplegic, 3 (OMIM:617008, 3/3)
- ADGRG1: complex cortical dysplasia with other brain malformations 14B (OMIM:615752)
- ADGRV1: febrile seizures, familial, 4 (OMIM:604352)
- ADK: adenosine kinase deficiency (OMIM:614300)
- ADNP: ADNP-related multiple congenital anomalies - intellectual disability - autism spectrum disorder (OMIM:615873, 3/10)
- ADSL: adenylosuccinate lyase deficiency (OMIM:103050, 13/17)
- AEBP1: Ehlers-Danlos syndrome, classic-like, 2 (OMIM:618000, 2/4)
- AFG2A: microcephaly-intellectual disability-sensorineural hearing loss-epilepsy-abnormal muscle tone syndrome (OMIM:616577, 10/14)
- AFG2B: neurodevelopmental disorder with hearing loss and spasticity (OMIM:619616)
- AFG3L2: spastic ataxia 5 (OMIM:614487, 1/2)
- AGK: Sengers syndrome (OMIM:212350, 1/2)
- AGO1: neurodevelopmental disorder with language delay and behavioral abnormalities, with or without seizures (OMIM:620292, 1/1)
- AGO2: Lessel-Kreienkamp syndrome (OMIM:619149)
- AGR2: respiratory infections, recurrent, and failure to thrive with or without diarrhea (OMIM:620233, 3/13)
- AGTPBP1: neurodegeneration, childhood-onset, with cerebellar atrophy (OMIM:618276, 11/13)
- AGXT: primary hyperoxaluria type 1 (OMIM:259900, 1/1)
- AHCY: hypermethioninemia with deficiency of S-adenosylhomocysteine hydrolase (OMIM:613752, 1/1)
- AHDC1: AHDC1-related intellectual disability - obstructive sleep apnea - mild dysmorphism syndrome (OMIM:615829, 14/25)
- AIFM1: severe X-linked mitochondrial encephalomyopathy (OMIM:300816, 2/2)
- AIMP1: leukodystrophy, hypomyelinating, 3 (OMIM:260600, 7/7)
- AIMP2: leukodystrophy, hypomyelinating, 17 (OMIM:618006)
- AIRE: autoimmune polyendocrine syndrome type 1 (OMIM:240300, 1/13)
- AKT1: Proteus syndrome (OMIM:176920)
- AKT2 (AKT serine/threonine kinase 2): hypoinsulinemic hypoglycemia and body hemihypertrophy (OMIM:240900, 2/3)
- ALDH18A1: autosomal recessive complex spastic paraplegia type 9B (OMIM:616586, 4/6); ALDH18A1-related de Barsy syndrome (OMIM:219150, 6/6)
- ALDH5A1: succinic semialdehyde dehydrogenase deficiency (OMIM:271980, 1/14)
- ALDH6A1: methylmalonate semialdehyde dehydrogenase deficiency (OMIM:614105, 1/1)
- ALDOA: glycogen storage disease due to aldolase A deficiency (OMIM:611881, 1/1)
- ALG11: ALG11-congenital disorder of glycosylation (OMIM:613661, 1/2)
- ALG12: ALG12-congenital disorder of glycosylation (OMIM:607143, 1/1)
- ALG13: developmental and epileptic encephalopathy, 36 (OMIM:300884, 4/4)
- ALG14: (OMIM:619031, 2/2)
- ALG2: congenital disorder of glycosylation, type Ii (OMIM:607906, 3/4); congenital myasthenic syndrome 14 (OMIM:616228, 2/5)
- ALG8: ALG8-congenital disorder of glycosylation (OMIM:608104, 1/1)
- ALG9 (ALG9 alpha-1,2-mannosyltransferase): ALG9-congenital disorder of glycosylation (OMIM:608776, 2/2)
- ALPK3: cardiomyopathy, familial hypertrophic 27 (OMIM:618052, 4/19)
- ALS2: infantile-onset ascending hereditary spastic paralysis (OMIM:607225, 6/15)
- AMBN: amelogenesis imperfecta type 1F (OMIM:616270)
- AMFR: spastic paraplegia 89, autosomal recessive (OMIM:620379, 5/20)
- AMMECR1: midface hypoplasia, hearing impairment, elliptocytosis, and nephrocalcinosis (OMIM:300990)
- AMPD2 (adenosine monophosphate deaminase 2): pontocerebellar hypoplasia type 9 (OMIM:615809, 5/8)
- AMTN: amelogenesis imperfecta type 3B (OMIM:617607)
- ANAPC7 (anaphase promoting complex subunit 7): Ferguson-Bonni neurodevelopmental syndrome (OMIM:619699)
- ANGPT2: lymphatic malformation 10 (OMIM:619369, 6/7)
- ANK1: hereditary spherocytosis type 1 (OMIM:182900, 1/13)
- ANKH: craniometaphyseal dysplasia, autosomal dominant (OMIM:123000, 2/5)
- ANKS6: nephronophthisis 16 (OMIM:615382, 1/7)
- ANOS1: hypogonadotropic hypogonadism 1 with or without anosmia (OMIM:308700, 1/2)
- ANTXR1: capillary infantile hemangioma (OMIM:602089, 2/2)
- ANTXR2: hyaline fibromatosis syndrome (OMIM:228600, 22/30)
- AP1S2: syndromic X-linked intellectual disability 5 (OMIM:304340)
- AP3B2: developmental and epileptic encephalopathy, 48 (OMIM:617276, 5/9)
- AP5Z1: hereditary spastic paraplegia 48 (OMIM:613647, 1/2)
- APC2: cortical dysplasia, complex, with other brain malformations 10 (OMIM:618677); intellectual developmental disorder, autosomal recessive 74 (OMIM:617169, 2/2)
- APOB: familial hypobetalipoproteinemia 1 (OMIM:615558, 1/1)
- APTX: coenzyme Q10 deficiency, primary, 1 (OMIM:607426, 1/1)
- AQP4: megalencephalic leukoencephalopathy with subcortical cysts 4, remitting (OMIM:620448, 2/2)
- ARFGEF1: developmental delay, impaired speech, and behavioral abnormalities, with or without seizures (OMIM:619964, 1/1)
- ARFGEF2: periventricular heterotopia with microcephaly, autosomal recessive (OMIM:608097)
- ARHGAP19: Charcot-Marie-Tooth disease type 2KK (OMIM:621466, 2/19)
- ARHGEF9: developmental and epileptic encephalopathy, 8 (OMIM:300607, 1/2)
- ARID2: Coffin-Siris syndrome 6 (OMIM:617808, 5/5)
- ARPC1B: platelet abnormalities with eosinophilia and immune-mediated inflammatory disease (OMIM:617718, 3/3)
- ARPC4: developmental delay, language impairment, and ocular abnormalities (OMIM:620141, 7/7)
- ARPC5: immunodeficiency 113 with autoimmunity and autoinflammation (OMIM:620565, 1/2)
- ARSB: mucopolysaccharidosis type 6 (OMIM:253200, 16/25)
- ARV1: developmental and epileptic encephalopathy, 38 (OMIM:617020, 4/4)
- ASH1L: intellectual developmental disorder, autosomal dominant 52 (OMIM:617796, 1/1)
- ASNS: congenital microcephaly - severe encephalopathy - progressive cerebral atrophy syndrome (OMIM:615574, 2/6)
- ASPA: Canavan disease (OMIM:271900, 12/12)
- ASS1: citrullinemia type I (OMIM:215700, 3/17)
- ATAD3A: Harel-Yoon syndrome (OMIM:617183)
- ATCAY: Cayman type cerebellar ataxia (OMIM:601238, 5/5)
- ATG5 (autophagy related 5): spinocerebellar ataxia, autosomal recessive 25 (OMIM:617584, 2/2)
- ATG7: spinocerebellar ataxia, autosomal recessive 31 (OMIM:619422)
- ATP1A1: hypomagnesemia, seizures, and impaired intellectual development 2 (OMIM:618314, 2/3)
- ATP1A2: developmental and epileptic encephalopathy 98 (OMIM:619605, 1/6)
- ATP1A3: developmental and epileptic encephalopathy 99 (OMIM:619606, 6/16); cerebellar ataxia-areflexia-pes cavus-optic atrophy-sensorineural hearing loss syndrome (OMIM:601338, 3/10)
- ATP2B1: intellectual developmental disorder, autosomal dominant 66 (OMIM:619910, 10/12)
- ATP2B3: X-linked progressive cerebellar ataxia (OMIM:302500, 1/2)
- ATP5F1A: mitochondrial complex V (ATP synthase) deficiency, nuclear type 4A (OMIM:620358, 1/1)
- ATP5F1B: hypermetabolism due to uncoupled mitochondrial oxidative phosphorylation 2 (OMIM:620085, 2/2)
- ATP6AP1: immunodeficiency 47 (OMIM:300972, 6/10)
- ATP6AP2 (ATPase H+ transporting accessory protein 2): intellectual developmental disorder, X-linked, syndromic, Hedera type (OMIM:300423); congenital disorder of glycosylation, type IIr (OMIM:301045)
- ATP6V0A1: neurodevelopmental disorder with epilepsy and brain atrophy (OMIM:619971, 1/2); developmental and epileptic encephalopathy 104 (OMIM:619970, 2/2)
- ATP6V0A4 (ATPase H+ transporting V0 subunit a4): renal tubular acidosis, distal, 3, with or without sensorineural hearing loss (OMIM:602722, 6/9)
- ATP6V0C: epilepsy, early-onset, 3, with or without developmental delay (OMIM:620465, 8/18)
- ATP6V1A: developmental and epileptic encephalopathy 93 (OMIM:618012, 3/4)
- ATP6V1B1: renal tubular acidosis, distal, 2, with progressive sensorineural hearing loss (OMIM:267300, 8/8)
- ATP6V1B2: Zimmermann-Laband syndrome 2 (OMIM:616455, 2/2)
- ATP7A: Menkes disease (OMIM:309400, 1/1)
- ATP8B1: progressive familial intrahepatic cholestasis type 3 (OMIM:602347, 2/2); progressive familial intrahepatic cholestasis type 1 (OMIM:211600, 32/33)
- ATP9A: neurodevelopmental disorder with poor growth and behavioral abnormalities (OMIM:620242, 5/6)
- ATR: familial cutaneous telangiectasia and oropharyngeal predisposition cancer syndrome (OMIM:614564, 6/8)
- AUH: 3-methylglutaconic aciduria type 1 (OMIM:250950, 7/10)
- AUTS2: autism spectrum disorder due to AUTS2 deficiency (OMIM:615834, 4/5)
- AVPR2: nephrogenic syndrome of inappropriate antidiuresis (OMIM:300539, 2/2)
- AXIN1: craniometadiaphyseal osteosclerosis with hip dysplasia (OMIM:620558, 2/5)
- B3GALNT2: muscular dystrophy-dystroglycanopathy (congenital with brain and eye anomalies), type a, 11 (OMIM:615181, 1/7)
- B3GALT6: Ehlers-Danlos syndrome, spondylodysplastic type, 2 (OMIM:615349, 10/10)
- B4GALNT1: hereditary spastic paraplegia 26 (OMIM:609195, 8/18)
- B9D1: Joubert syndrome 27 (OMIM:617120, 2/2)
- BAAT: bile acid conjugation defect 1 (OMIM:619232, 3/7)
- BAIAP2 (BAR/IMD domain containing adaptor protein 2): developmental and epileptic encephalopathy 120 (OMIM:621468, 4/7)
- BCAP31: severe motor and intellectual disabilities-sensorineural deafness-dystonia syndrome (OMIM:300475, 2/7)
- BCAS3: Hengel-Maroofian-Schols syndrome (OMIM:619641)
- BCKDHB: maple syrup urine disease type 1B (OMIM:620698, 2/2)
- BCKDK: branched-chain keto acid dehydrogenase kinase deficiency (OMIM:614923, 4/6)
- BCL10: immunodeficiency 37 (OMIM:616098, 1/1)
- BCL11B: intellectual developmental disorder with speech delay, dysmorphic facies, and t-cell abnormalities (OMIM:618092, 12/12)
- BCORL1: Shukla-Vernon syndrome (OMIM:301029, 5/5)
- BCS1L: Bjornstad syndrome (OMIM:262000, 5/5)
- BICD2 (BICD cargo adaptor 2): autosomal dominant childhood-onset proximal spinal muscular atrophy with contractures (OMIM:615290, 2/12)
- BLM (BLM RecQ like helicase): Bloom syndrome (OMIM:210900, 1/1)
- BLNK: agammaglobulinemia 4, autosomal recessive (OMIM:613502, 1/1)
- BNIP1: spondyloepiphyseal dysplasia, Holling type (OMIM:621345, 1/2)
- BOLA3: multiple mitochondrial dysfunctions syndrome 2 (OMIM:614299, 1/1)
- BRAF: cardiofaciocutaneous syndrome 1 (OMIM:115150, 2/2)
- BRAT1: neurodevelopmental disorder with cerebellar atrophy and with or without seizures (OMIM:618056, 1/1); neonatal-onset encephalopathy with rigidity and seizures (OMIM:614498, 1/2)
- BRD4: Cornelia de Lange syndrome 6 (OMIM:620568, 10/14)
- BRF1: cerebellar-facial-dental syndrome (OMIM:616202)
- BRWD3: intellectual developmental disorder, X-linked 93 (OMIM:300659, 1/3)
- BTD: biotinidase deficiency (OMIM:253260)
- BTK: Bruton-type agammaglobulinemia (OMIM:300755, 27/44)
- BUD13: achalasia-progeroid syndrome (OMIM:621123, 3/5)
- C12orf57: temtamy syndrome (OMIM:218340, 14/15)
- C1GALT1C1 (C1GALT1 specific chaperone 1): hemolytic uremic syndrome, atypical, 8, with rhizomelic short stature (OMIM:301110, 2/2)
- C2orf69: combined oxidative phosphorylation deficiency 53 (OMIM:619423, 6/10)
- C3: atypical hemolytic-uremic syndrome with C3 anomaly (OMIM:612925, 2/14); complement component 3 deficiency (OMIM:613779, 1/1)
- CA12: isolated hyperchlorhidrosis (OMIM:143860, 7/7)
- CACNA1A: developmental and epileptic encephalopathy, 42 (OMIM:617106, 1/5)
- CACNA1B: neurodevelopmental disorder with seizures and nonepileptic hyperkinetic movements (OMIM:618497, 4/5)
- CACNA1C: neurodevelopmental disorder with hypotonia, language delay, and skeletal defects with or without seizures (OMIM:620029, 1/1)
- CACNA1G: spinocerebellar ataxia 42, early-onset, severe, with neurodevelopmental deficits (OMIM:618087, 2/4)
- CACNA1H: hyperaldosteronism, familial, type IV (OMIM:617027, 1/5)
- CACNA1I: neurodevelopmental disorder with speech impairment and with or without seizures (OMIM:620114, 1/4)
- CACNA1S: congenital myopathy 18 (OMIM:620246, 1/11); hypokalemic periodic paralysis, type 1 (OMIM:170400, 1/1)
- CACNA2D1: developmental and epileptic encephalopathy 110 (OMIM:620149, 2/2)
- CACNA2D2: cerebellar atrophy with seizures and variable developmental delay (OMIM:618501)
- CAD: developmental and epileptic encephalopathy, 50 (OMIM:616457, 2/6)
- CADM3: Charcot-Marie-Tooth disease, axonal, type 2FF (OMIM:619519, 1/4)
- CALM1 (calmodulin 1): long QT syndrome 14 (OMIM:616247, 2/3)
- CALR: myelofibrosis (OMIM:254450, 2/2)
- CAMK2A: intellectual developmental disorder, autosomal dominant 53 (OMIM:617798); intellectual developmental disorder, autosomal recessive 63 (OMIM:618095, 2/2)
- CAMK2B: intellectual developmental disorder, autosomal dominant 54 (OMIM:617799, 4/10)
- CAMK2G: intellectual developmental disorder 59 (OMIM:618522, 1/1)
- CAMLG: congenital disorder of glycosylation, type IIz (OMIM:620201, 1/1)
- CAMSAP1: cortical dysplasia, complex, with other brain malformations 12 (OMIM:620316, 7/7)
- CAMTA1: cerebellar dysfunction with variable cognitive and behavioral abnormalities (OMIM:614756, 3/3)
- CAPNS1: primary pulmonary hypertension 6 (OMIM:620777, 2/4)
- CAPRIN1: neurodevelopmental disorder with language impairment, autism, and attention deficit-hyperactivity disorder (OMIM:620782, 2/12)
- CARD11 (caspase recruitment domain family member 11): severe combined immunodeficiency due to CARD11 deficiency (OMIM:615206, 2/2)
- CARD14: familial pityriasis rubra pilaris (OMIM:173200)
- CARMIL2: severe combined immunodeficiency due to CARMIL2 deficiency (OMIM:618131, 1/7)
- CARS2: combined oxidative phosphorylation defect type 27 (OMIM:616672, 1/1)
- CASK: anemia, nonspherocytic hemolytic, due to G6PD deficiency (OMIM:300908, 4/19)
- CAST: peeling skin-leukonuchia-acral punctate keratoses-cheilitis-knuckle pads syndrome (OMIM:616295, 4/4)
- CAV1: congenital generalized lipodystrophy type 3 (OMIM:612526)
- CAVIN1: congenital generalized lipodystrophy type 4 (OMIM:613327)
- CBL: CBL-related disorder (OMIM:613563, 3/3)
- CBLB: autoimmune disease, multisystem, infantile-onset, 3 (OMIM:620430, 1/3)
- CCDC39: primary ciliary dyskinesia 14 (OMIM:613807, 2/11)
- CCT3: neurodevelopmental disorder with speech or visual impairment and brain hypomyelination (OMIM:621034, 1/4)
- CD19 (CD19 molecule): immunodeficiency, common variable, 3 (OMIM:613493, 1/4)
- CD247: immunodeficiency 25 (OMIM:610163)
- CD274: infantile onset multisystem autoimmune disease 5 (OMIM:621235, 1/2)
- CD320: methylmalonic acidemia due to transcobalamin receptor defect (OMIM:613646, 1/1)
- CD3D: immunodeficiency 19 (OMIM:615617, 2/2)
- CD3E: immunodeficiency 18 (OMIM:615615, 2/2)
- CD3G: combined immunodeficiency due to CD3gamma deficiency (OMIM:615607, 3/3)
- CD40LG: hyper-IgM syndrome type 1 (OMIM:308230, 5/5)
- CD55 (CD55 molecule (Cromer blood group)): protein-losing enteropathy (OMIM:226300, 2/9)
- CD59: primary CD59 deficiency (OMIM:612300)
- CD79A: agammaglobulinemia 3, autosomal recessive (OMIM:613501, 1/1)
- CD79B (CD79b molecule): agammaglobulinemia 6, autosomal recessive (OMIM:612692, 2/2)
- CDH3: congenital hypotrichosis with juvenile macular dystrophy (OMIM:601553, 12/12)
- CDK4: primary autosomal recessive microcephaly 31 (OMIM:621507, 4/5)
- CDKL5: developmental and epileptic encephalopathy, 2 (OMIM:300672)
- CEBPE: specific granule deficiency 1 (OMIM:245480, 1/1)
- CELF2: developmental and epileptic encephalopathy 97 (OMIM:619561, 3/4)
- CEP104: autosomal recessive intellectual developmental disorder 77 (OMIM:619988, 5/5); Joubert syndrome 25 (OMIM:616781)
- CERS1: progressive myoclonic epilepsy type 8 (OMIM:616230, 1/1)
- CFAP410: axial spondylometaphyseal dysplasia (OMIM:602271, 2/7)
- CFI: complement factor I deficiency (OMIM:610984, 1/2)
- CFTR: cystic fibrosis (OMIM:219700, 6/7)
- CHAMP1: neurodevelopmental disorder with hypotonia, impaired language, and dysmorphic features (OMIM:616579, 1/5)
- CHD1: Pilarowski-Bjornsson syndrome (OMIM:617682, 5/5)
- CHD2: developmental and epileptic encephalopathy 94 (OMIM:615369, 3/6)
- CHD3: Snijders Blok-Campeau syndrome (OMIM:618205)
- CHD5: parenti-mignot neurodevelopmental syndrome (OMIM:619873)
- CHD8: intellectual developmental disorder with autism and macrocephaly (OMIM:615032, 7/12)
- CHKA: neurodevelopmental disorder with microcephaly, movement abnormalities, and seizures (OMIM:620023, 4/6)
- CHKB (choline kinase beta): megaconial type congenital muscular dystrophy (OMIM:602541, 15/15)
- CHMP1A: pontocerebellar hypoplasia type 8 (OMIM:614961, 4/6)
- CHRNA1: myasthenic syndrome, congenital, 1B, fast-channel (OMIM:608930); myasthenic syndrome, congenital, 1A, slow-channel (OMIM:601462, 1/4)
- CHRND: congenital myasthenic syndrome 3B (OMIM:616322); congenital myasthenic syndrome 3A (OMIM:616321, 1/1)
- CHRNE: congenital myasthenic syndrome 4C (OMIM:608931); congenital myasthenic syndrome 4B (OMIM:616324, 4/4)
- CHST3: spondyloepiphyseal dysplasia with congenital joint dislocations (OMIM:143095, 9/9)
- CIC: intellectual developmental disorder, autosomal dominant 45 (OMIM:617600, 1/5)
- CLCN3: neurodevelopmental disorder with seizures and brain abnormalities (OMIM:619517, 1/2)
- CLCN4: intellectual disability, X-linked 49 (OMIM:300114, 1/1)
- CLCN7: autosomal recessive osteopetrosis 4 (OMIM:611490, 1/2)
- CLCNKB: Bartter disease type 3 (OMIM:607364, 6/17)
- CLDN11: leukodystrophy, hypomyelinating, 22 (OMIM:619328, 3/3)
- CLDN16 (claudin 16): renal hypomagnesemia 3 (OMIM:248250, 19/33)
- CLDN19: renal hypomagnesemia 5 with ocular involvement (OMIM:248190, 8/12)
- CLMP: congenital short bowel syndrome, autosomal recessive (OMIM:615237, 1/2)
- CLP1: pontocerebellar hypoplasia type 10 (OMIM:615803, 2/2)
- CLPB: 3-methylglutaconic aciduria type 7a (OMIM:619835, 1/6); neutropenia, severe congenital, 9, autosomal dominant (OMIM:619813, 5/10); 3-methylglutaconic aciduria, type VIIB (OMIM:616271, 4/5)
- CLPX: protoporphyria, erythropoietic, 2 (OMIM:618015, 1/1)
- CLTC: intellectual developmental disorder, autosomal dominant 56 (OMIM:617854)
- CLXN: ciliary dyskinesia, primary, 53 (OMIM:620642, 1/3)
- CNKSR2: intellectual developmental disorder, X-linked, syndromic, Houge type (OMIM:301008, 4/4)
- CNNM2: hypomagnesemia, seizures, and impaired intellectual development 1 (OMIM:616418, 2/6)
- CNNM4 (cyclin and CBS domain divalent metal cation transport mediator 4): Jalili syndrome (OMIM:217080)
- CNOT3: intellectual developmental disorder with speech delay, autism, and dysmorphic facies (OMIM:618672)
- CNTN1: Compton-North congenital myopathy (OMIM:612540, 9/16)
- CNTNAP2: cortical dysplasia-focal epilepsy syndrome (OMIM:610042, 16/35)
- COG2: congenital disorder of glycosylation, type IIq (OMIM:617395, 1/1)
- COG3: congenital disorder of glycosylation, type IIbb (OMIM:620546, 2/4)
- COG4: COG4-congenital disorder of glycosylation (OMIM:613489, 1/1)
- COG8: COG8-congenital disorder of glycosylation (OMIM:611182, 3/3)
- COL11A1: Stickler syndrome type 2 (OMIM:604841, 1/1)
- COL12A1: Ullrich congenital muscular dystrophy 2 (OMIM:616470, 1/3)
- COL1A1: osteogenesis imperfecta type 1 (OMIM:166200, 1/1)
- COL27A1: Steel syndrome (OMIM:615155, 1/2)
- COL4A1 (collagen type IV alpha 1 chain): brain small vessel disease 1 with or without ocular anomalies (OMIM:175780, 1/9)
- COL4A2: autosomal recessive brain small vessel disease 2B (OMIM:621414, 3/3)
- COL6A1: Ullrich congenital muscular dystrophy 1A (OMIM:254090)
- COL6A2: Ullrich congenital muscular dystrophy 1B (OMIM:620727, 2/3); Bethlem myopathy 1B (OMIM:620725, 1/9)
- COL7A1: recessive dystrophic epidermolysis bullosa (OMIM:226600, 2/2)
- COLGALT1: brain small vessel disease 3 (OMIM:618360, 2/2)
- COLQ: congenital myasthenic syndrome 5 (OMIM:603034)
- COPB1: Baralle-Macken syndrome (OMIM:619255, 6/6)
- COPB2: osteoporosis, childhood- or juvenile-onset, with developmental delay (OMIM:619884, 1/4)
- COPG1: immunodeficiency 128 (OMIM:620983, 5/5)
- COPZ1: severe congenital neutropenia 12 (OMIM:621439, 1/3)
- COQ2: coenzyme Q10 deficiency, primary, 1 (OMIM:607426, 1/1)
- COQ4: neonatal encephalomyopathy-cardiomyopathy-respiratory distress syndrome (OMIM:616276, 8/16)
- COQ6: familial steroid-resistant nephrotic syndrome with sensorineural deafness (OMIM:614650, 5/12)
- COQ8A (coenzyme Q8A): autosomal recessive ataxia due to ubiquinone deficiency (OMIM:612016, 1/2)
- COQ8B: nephrotic syndrome, type 9 (OMIM:615573, 1/15)
- CORO1A: severe combined immunodeficiency due to CORO1A deficiency (OMIM:615401, 1/1)
- COX10: mitochondrial complex IV deficiency, nuclear type 3 (OMIM:619046, 1/2); mitochondrial complex IV deficiency, nuclear type 1 (OMIM:220110, 2/2)
- COX11: mitochondrial complex IV deficiency, nuclear type 23 (OMIM:620275, 1/2)
- COX15: cardioencephalomyopathy, fatal infantile, due to cytochrome c oxidase deficiency 2 (OMIM:615119, 1/1); mitochondrial complex IV deficiency, nuclear type 1 (OMIM:220110, 2/2)
- COX4I2 (cytochrome c oxidase subunit 4I2): Exocrine Pancreatic Insufficiency, Dyserythropoietic Anemia, and Calvarial Hyperostosis (OMIM:612714, 2/5)
- COX5A: mitochondrial complex IV deficiency, nuclear type 20 (OMIM:619064, 1/2)
- COX6A2: mitochondrial complex IV deficiency, nuclear type 18 (OMIM:619062, 1/2)
- COX6B1: mitochondrial complex IV deficiency, nuclear type 1 (OMIM:220110, 2/2)
- CPLANE1: Joubert syndrome 17 (OMIM:614615)
- CPLX1: developmental and epileptic encephalopathy, 63 (OMIM:617976, 3/3)
- CPSF3: neurodevelopmental disorder with microcephaly, hypotonia, nystagmus, and seizures (OMIM:619876, 6/8)
- CPT2 (carnitine palmitoyltransferase 2): Carnitine Palmitoyltransferase II Deficiency, Infantile (OMIM:600649)
- CRB1: Leber congenital amaurosis 8 (OMIM:613835, 21/22)
- CRB2: focal segmental glomerulosclerosis 9 (OMIM:616220, 1/4)
- CRBN: intellectual developmental disorder, autosomal recessive 2 (OMIM:607417)
- CREBBP: Rubinstein-Taybi syndrome due to CREBBP mutations (OMIM:180849, 1/1)
- CRELD1: Jeffries-Lakhani neurodevelopmental syndrome (OMIM:620771, 15/18)
- CRLS1: combined oxidative phosphorylation deficiency 57 (OMIM:620167, 1/4)
- CRX: Leber congenital amaurosis 7 (OMIM:613829, 2/2)
- CRYAB (crystallin alpha B): fatal infantile hypertonic myofibrillar myopathy (OMIM:613869, 7/8)
- CSF3R: autosomal recessive severe congenital neutropenia due to CSF3R deficiency (OMIM:617014, 1/4)
- CSNK2A1: Okur-Chung neurodevelopmental syndrome (OMIM:617062, 5/5)
- CTBP1: hypotonia, ataxia, developmental delay, and tooth enamel defect syndrome (OMIM:617915, 4/4)
- CTC1: cerebroretinal microangiopathy with calcifications and cysts 1 (OMIM:612199)
- CTDP1: congenital cataracts-facial dysmorphism-neuropathy syndrome (OMIM:604168)
- CTNNA2: cortical dysplasia, complex, with other brain malformations 9 (OMIM:618174, 7/7)
- CTNNB1: severe intellectual disability-progressive spastic diplegia syndrome (OMIM:615075, 1/4)
- CTNS: nephropathic cystinosis (OMIM:219800, 18/18)
- CUL3: neurodevelopmental disorder with or without autism or seizures (OMIM:619239, 3/3)
- CUX1: global developmental delay with or without impaired intellectual development (OMIM:618330, 9/9)
